Leiomyosarcoma
Homo sapiens, Enrichr library Rare Diseases GeneRIF ARCHS4 Predictions

Set type: genes associated with a disease
Resource: https://www.ncbi.nlm.nih.gov/gene/about-generif

Genes (200):
ABCC1, ABL1, ACIN1, ACTN1, ACTN4, ADAM9, ADGRA2, AKT1, AKT1S1, ANKRD52, ANO6, AP3D1, APH1A, APLP2, ATP2A2, BAG6, BCAR1, BLTP2, CALR, CALU, CAPN2, CAPNS1, CARM1, CAVIN1, CCND1,
CD151, CDC42BPB, CENPB, CHPF2, CKAP4, CLIC4, CLTC, CLUH, CNOT12, COL5A1, COL6A1, COL6A2, CRIM1, CRTAP, CTNNA1, CTNND1, CYFIP1, DAG1, DAPK3, DLST, DVL3, EFEMP2, EHD2, EIF3B, EIF4G1,
EPB41L2, ERF, ETF1, EVC, EXT1, FAM120A, FKBP10, FLII, FLNA, FRMD6, FSTL1, GALNT2, GANAB, GATAD2A, GCN1, GNG12, GPR107, GTF3C1, HDGF, HDLBP, HEG1, HNRNPL, HNRNPUL1, HUWE1, ICMT,
INCENP, INF2, INPPL1, INTS1, IPO7, ISY1-RAB43, ITGB1, ITGB5, KANK2, KDM5C, KHSRP, KIF1C, KIRREL1, LAMB1, LAMB2, LAMC1, LAMP1, LASP1, LGALS1, LMNA, LMNB2, LOXL2, LRP1, LRRC59, MAP4,
MAPKAP1, MAPKAPK2, MARVELD1, MGAT4B, MLEC, MMP14, MOGS, MPRIP, MRC2, MXRA8, MYH9, MYL9, MYO1C, MYO1E, MYOF, NACC1, NCOR2, NDST1, NFE2L1, NIBAN2, NID1, NOMO1, NOP9, NOTCH2, NT5E,
NUCB1, OSMR, P4HB, PALM2AKAP2, PARVA, PHRF1, PIEZO1, PIP5K1A, PKM, PLCB3, PLOD1, PLXNB2, PLXND1, PRKCSH, PRPF8, PRRC2A, PTBP1, PTK7, PTPA, PTPN11, PVR, PXDC1, PXDN, RAB35, RAD23B,
RRBP1, SCAF1, SDF4, SEC61A1, SELENON, SENP3, SEPTIN9, SERPINH1, SH3BP4, SH3PXD2A, SH3PXD2B, SHC1, SLC12A4, SLC39A7, SLC4A2, SMG5, SMTN, SND1, SNX33, SUPT6H, SURF4, SYDE1, SZRD1, TAOK2, TEAD1,
TFE3, TIMP2, TLN1, TNFRSF12A, TPD52L2, TPM4, TRAF7, TRAM2, TRIM28, TRIO, TRIP10, TSPAN4, TTYH3, TUBB6, U2AF2, UBE2Z, UBE3C, UPF1, VCL, VCP, WDR1, YAP1, YKT6, ZC3H7B, ZDHHC5
